Organism: Homo sapiens
Source: Gene Ontology annotations
Aspect: biological process
Evidence codes: ISS sequence or structural similarity

Genes annotated directly (1):
- TBX1 (T-box transcription factor 1): involved in, ISS

Further genes annotated to more specific terms (43):
- GDNF (glial cell derived neurotrophic factor)
- SIX1 (SIX homeobox 1)
- SOX9 (SRY-box transcription factor 9)
- APCDD1 (APC down-regulated 1)
- WT1 (WT1 transcription factor)
- MSX1 (msh homeobox 1)
- BMP4 (bone morphogenetic protein 4)
- SAPCD2 (suppressor APC domain containing 2)
- AJAP1 (adherens junctions associated protein 1)
- TACSTD2 (tumor associated calcium signal transducer 2)
- ROBO2 (roundabout guidance receptor 2)
- SULF1 (sulfatase 1)
- SMO (smoothened, frizzled class receptor)
- TGFB1 (transforming growth factor beta 1)
- MESP1 (mesoderm posterior bHLH transcription factor 1)
- MAGED1 (MAGE family member D1)
- AGT (angiotensinogen)
- HGF (hepatocyte growth factor)
- EDN1 (endothelin 1)
- SIX2 (SIX homeobox 2)
- NOG (noggin)
- BMP2 (bone morphogenetic protein 2)
- PKHD1 (PKHD1 ciliary IPT domain containing fibrocystin/polyductin)
- GATA3 (GATA binding protein 3)
- WNT3A (Wnt family member 3A)
- ROBO1 (roundabout guidance receptor 1)
- SIX4 (SIX homeobox 4)
- CITED2 (Cbp/p300 interacting transactivator with ED-rich tail 2)
- STOX1 (storkhead box 1)
- GATA5 (GATA binding protein 5)
- SOX8 (SRY-box transcription factor 8)
- VEGFA (vascular endothelial growth factor A)
- GREM1 (gremlin 1, DAN family BMP antagonist)
- LGR4 (leucine rich repeat containing G protein-coupled receptor 4)
- DKK1 (dickkopf Wnt signaling pathway inhibitor 1)
- PDGFA (platelet derived growth factor subunit A)
- HOXB7 (homeobox B7)
- BTBD7 (BTB domain containing 7)
- CD34 (CD34 molecule)
- AGTR2 (angiotensin II receptor type 2)
- LHX1 (LIM homeobox 1)
- SHH (sonic hedgehog signaling molecule)
- POU5F1 (POU class 5 homeobox 1)

GO term: regulation of animal organ morphogenesis
Any process that modulates the frequency, rate or extent of animal organ morphogenesis.
Identifier: GO:2000027
Parent terms: is a regulation of anatomical structure morphogenesis
Regulates: regulates animal organ morphogenesis
Child terms with annotated genes: regulation of animal organ formation (12); regulation of polarized epithelial cell differentiation (1); regulation of odontogenesis (6); regulation of mesodermal cell fate specification (3); regulation of branching involved in salivary gland morphogenesis (3); regulation of ureteric bud formation (4); regulation of establishment of planar polarity (2); regulation of branching involved in ureteric bud morphogenesis (19); positive regulation of animal organ morphogenesis (18); regulation of otic vesicle morphogenesis (1); regulation of metanephric S-shaped body morphogenesis (1); regulation of metanephric comma-shaped body morphogenesis (1); regulation of heart morphogenesis (9)
